# Rhabdomere

Organism: Homo sapiens
Source: Harmonizome dataset COMPARTMENTS Text-mining Protein Localization Evidence Scores 2025
Set type: cellular component
Association: protein-cellular component associations from automated text-mining of biomedical literature
Measurement: association by text-mining

The specialized microvilli-containing organelle on the apical surfaces of a photoreceptor cell containing the visual pigment rhodopsin and most of the proteins involved in phototransduction. (Gene Ontology, GO_0016028)

Genes (700):
RHOD LGALS4 RNF7 EYS PITPNM1 MORN4 RAB11A ARRB1 SLC6A4 RHCE OPN4 PARD3 PALS1 OPN3 PATJ PITPNM2 CRB2 RAB6A RHD ARRB2 RAB5A POGLUT1 RGL4 ZNF500 MYO5C
EXOC6 CALM3 MSN CALML4 CALML6 CRB1 CALML5 CALML3 MYO5B EXOC3 CRX MYO5A RRH EYA2 EMC8 TMEM97 DDHD1 RDX CANX TIMELESS RPL32 HECA SDR9C7 EMC3 PLCB4
EXOC2 CNGA1 ATXN3 BRWD3 DNAH8 SHKBP1 OPN5 SLC26A3 EXOC5 MYH14 RABIF MAN2A1 EMC9 GRK1 GABARAPL1 VEPH1 SCRIB DENND4A PLEK2 GRK7 GABARAPL2 PLEK XBP1 BIN1 MYO3A
ATXN3L RAB30 DHDDS GNAO1 CDH17 DSPP HSPA4 CDHR1 PITPNA CDC42 TMEM134 CLTC CLTCL1 RAB11FIP2 GNAQ ARHGAP17 MBNL3 NEURL1 SLC7A4 VPS26A DNAJB1 MAN2A2 DIPK2B RAB8A APP
ROM1 RAB11FIP4 DIPK1A PNKD MBNL2 ARL5B DMWD NDUFAF6 EMC10 GABARAP FZR1 PHGDH RAC2 VCP SRRT MBNL1 EZR TRPC6 DEF8 SNCA RLBP1 PRICKLE4 TRPC5 OR7G3 SRC
DNAJC5 WAS EMC7 EGF PRICKLE3 BMP8A RAB32 TRPC3 MYO7A F8A2 RHEB RAB4A OTX1 AMPH EYA1 DSCAML1 POGLUT3 ODR4 LRAT JPH4 RDH5 KIRREL3 PRICKLE2 RPE65 ULK1
CTNNB1 MYC SPAST SOD1 KMO EGFLAM RTP1 LLGL1 PCDH15 RCVRN CDIPT MAP1B AJUBA ZFP64 GRK4 TSHZ3 DNAJB2 DNAJC6 TSHZ2 CASP3 PRICKLE1 HSPA8 MAPT JPH3 CRY2
TLE7 RBSN TJP1 ARF1 DNAJB12 KCNJ12 SLC1A5 BMP8B OR5P2 MADD GRK6 SIX1 PTPRH TAMM41 SYN3 OTX2 EMC1 NECAP1 EXOC8 EVI5 CRYM TSHZ1 SYN2 DDHD2 RDH10
DPEP3 CA2 MRPL10 MYO1A ATXN1 DENND4B ZNF214 VPS35 DENND4C FA2H PLD6 PRPF31 JPH1 NRL EXOC4 DENND1A EPB41L5 PRKCI EHD1 SYNJ1 RAB19 RAB10 MOB4 RBP3 CDH2
DPEP2 NOTCH2NLC CLOCK LNX1 EGFR GNAZ MOB2 CYP27C1 COPS4 DIPK2A GRK5 PAX6 CNOT1 HSPH1 FKBP4 PLCD1 CRY1 TSC22D2 NCAN CACNA2D2 SPIRE2 STK24 RAB21 GRM6 PCYT2
ABCA4 PCNX1 PAGE5 VPS26B PLD2 WIPI1 PTEN RABGAP1 UBE2Z RDH12 POTEF GOLPH3 EPHA5 FICD PCYT1B UFD1 USP32 MYO3B RAB26 PCYT1A SYT1 PIP4K2A ARF4 PITPNB H1-8
ACSBG1 RIC1 HSP90AA1 GLB1 EXOC7 VPS29 TH REEP6 NHERF1 GPATCH2L TSC22D4 PITPNC1 ZNF764 ZNF543 CTSL TOMM20 AKT1 RAB23 TRPM1 ATXN2 RAB3IP RPS6KB2 EOGT USP47 TULP1
ZNF253 SYN1 JTB HSPA5 AKAP10 ATG7 STX3 RANBP2 WHRN ATF6 PAX2 EXO5 SGPL1 OPTN SIX3 GPR17 AGRN RHOA MFN2 SLC13A5 CD200R1 DRICH1 RDH11 CABP4 TXNDC17
TRPA1 HSP90AB1 USP14 PRPH2 PI4KB DPEP1 RPS6KB1 ATG5 FBXL15 YKT6 PPP1CB POFUT1 PLIN2 RNF112 BIN3 TDO2 TPM3 TRPM6 PITPNM3 CERT1 ADCY10 AGAP1 RAB35 SQSTM1 KDELR1
RAB2A GNA11 JPH2 ATP6V0A2 RPGRIP1 FRMD6 SELENOO UNK SNTB1 NBPF3 ANK2 MAGEC1 CDH23 DMD ERN1 NOTCH2NLB ZSCAN22 MICALL1 PRKN AIPL1 OLIG1 TRPC4 ALDH1A3 EIF2B1 TAF4
CRB3 TRPC1 LAMP1 UFM1 BCO1 CYB5A QPCT CTRL MTOR EDEM1 GNAT1 ARFGEF2 LRRK1 ATP7B ERN2 METAP1 FBF1 PHF1 KCNJ2 GOLGA2 DICER1 TARDBP VAPA INSR RAB27A
ZSCAN23 LDLRAD4 PLD5 BBS1 SLC29A2 PRDM1 KCMF1 VTI1B TSC2 STRA6 EPB41L4B MMGT1 ZXDA YOD1 RIN3 CFTR RALA ARF6 RREB1 LRRK2 PIGV ANK3 HSPG2 DNM1 SLC24A1
UNKL PXDN MACF1 DNAJA2 PACC1 BMAL1 DSCAM DIAPH1 SORD RAB11FIP5 TBL1Y SH2D3C PMCH BSX PSMD11 AKAP1 GOLGA4 POU4F2 BICD1 PCSK2 MPP4 PSEN2 SIK3 PHC3 TPH1
PXDNL UBE4B PLCB1 CYB5B TBCE DGKQ ATXN7 EDN1 EPB41 LETM1 USH1C MTUS1 UBQLN1 DDC DNAJC12 ALDH7A1 BECN1 RIMBP2 CPNE1 DNAJB4 GUCY2D RAB11FIP3 RAB1B LIM2 RPS3
ATOH7 ALDH1A2 PCDH11X MYO7B CACNA1A H3C7 H3-3B RMDN3 DOCK2 KIRREL1 NMNAT3 ITPR1 SERPINA4 RAB1A RACK1 ARHGAP44 INS SEC22C GOSR1 DNAJB8 RILPL2 SCGB1D4 SEC23IP MYO18A PRPS1L1
RTKN WDR7 RAB18 VSX2 LOC102724428 DIPK1C SLC25A19 TRPV4 PINK1 RBP1 ARFGAP3 TMOD4 HSPA1L RORB RAB5B TAAR2 H3C13 H3-5 H3-7 H3-4 UBE3A GULP1 MRPS30 HIPK3 RDH8
CERS4 ZXDC CD8A RAB13 GLDN SLC27A4 HSPB8 PSMD8 EMC6 ITPR3 SLC18A3 TMUB2 FLNB BLTP1 TRPV1 YWHAZ BSPH1 BBS5 EYA3 IFT88 TBL1X SPHK2 RAB36 TRPM5 MYO15B
ARHGEF11 KAT2B TRPV2 WDPCP SH2B3 CDK5RAP1 DNAJB7 EXOC1 GLO1 PRCD PDXP KIF3A SH3GL2 COQ8A NRXN2 ANK1 SYNGAP1 PIP5K1C GOT2 INPP1 ZFP36L2 PTPMT1 OSBPL8 CNGB1 CD1C
ZNF277 SLCO6A1 CDC5L TINAGL1 PPT1 VPS72 TRPV5 RPL22 RAB11FIP1 GNB5 DNAJC13 RAB28 OPN1LW DDI2 MYO15A UBQLN4 KCNA3 SVOPL JUN PPP1R12A SNAPC2 EIF2AK3 CRACR2A POMGNT1 PRKCZ
HOXA9 OSR1 SPA17 SAGE1 MARS2 SYNJ2 WLS KIF17 COX4I1 PACSIN2 LRPPRC USP6NL AASDHPPT CCT2 MPP3 OCRL MEIS1 FUS VPS13C FLNC BEST1 VDAC1 STX5 SSH1 VANGL2
RAB3A SLC39A1 OSBP NYX PIP5K1B ELOVL4 MLPH PDE6B EN2 RGS1 EPS8 GXYLT2 DNAJC5G CDC42BPA TBCC TRPM7 TBC1D15 PROM1 NDUFA10 ZBTB22 SLC6A3 ARIH2 MAPK1IP1L GUCA1ANB-GUCA1A ARF3
ZPLD1 CREBBP AKAP9 HTD2 NUS1 NCOA3 NRF1 EIF4A2 VIT FBXO33 ERBIN PODXL PAFAH1B1 RGS9BP ISX ASAP2 BAIAP2 SLC1A3 TBC1D12 LRBA GAPDH PRKACG ATP12A ATP4A TRPM8
DNAJC18 ALKAL1 PRKCA CNST PRKACB GSK3B ARL3 RIMS1 ESPN FOS ALDH1A1 GXYLT1 CERK PEX7 TCHHL1 HSBP1L1 TBC1D24 ARHGEF28 MERTK EIF4A1 ZC3H8 NF2 SEC61A1 PPP1CC DNAJC16

Link: http://amigo.geneontology.org/amigo/term/GO:0016028
